# cryptosporidiosis

Organism: Mus musculus
Source: Rat Genome Database disease ontology annotations
Evidence codes: IEP expression pattern; ISO sequence orthology

A coccidiosis that involves a parasitic protozoan infection of the intestine of humans and a wide range of animals caused by Cryptosporidium species, through contaminated water and food, The symptoms include watery diarrhea, dehydration, weight loss, abdominal pain, fever, nausea and vomiting. Cryptosporidium infections have also been found in other digestive tract organs, the lungs, and conjunctiva. Immunocompromised persons are at greater risk of developing the infection.

Genes annotated directly (2):
- Mbl2 (mannose-binding lectin (protein C) 2): susceptibility, ISO PMID:19827946
- Mir21a (microRNA 21a): IEP PMID:25838265

Identifier: DOID:1733
Synonyms: cryptosporidial gastroenteritis; cryptosporidioses; infection by Cryptosporidium; intestinal cryptosporidiosis
Parent terms: is a coccidiosis; is a Parasitic Intestinal Diseases; is a Protozoan Infections, Animal
